PMC7052373-Table 3.Xlsx-Down 5-8F-DDP Vs 5-8F-Unnamed 1
Homo sapiens, Enrichr library Rummagene signatures

Study: PMC7052373
Set type: gene sets mined from supplementary tables of open-access papers
Resource: https://rummagene.com/

Labelled down (1854):
A2M, A4GALT, AAAS, AARS1, ABCB7, ABCC4, ABCC5, ABCD3, ABCE1, ABCG2, ABHD3, ABI2, ACACA, ACAD10, ACADVL, ACAT1, ACAT2, ACIN1, ACLY, ACOT8, ACSL1, ACSL4, ACTC1, ACTL6A, ACTR3B,
ACTR6, ACYP1, ACYP2, ADAMTSL4, ADAMTSL5, ADARB1, ADAT2, ADD3, ADGRG1, ADGRG3, ADGRL1, ADIPOR2, ADM2, ADSL, AEBP2, AFG3L2, AGAP1, AGT, AHCTF1, AHI1, AHR, AIG1, AIMP1, AK2, AKAP17A,
AKAP17BP, AKIP1, AKR1A1, AKR1B10, AKR1B15, AKT3, ALDH5A1, ALDOA, ALDOC, ALG3, ALG8, ALKBH7, ALPG, ALPI, ALPP, ALX4, AMACR, AMER1, AMMECR1, AMN1, ANK3, ANKRD10, ANKRD13B, ANKRD13C, ANKRD9,
ANXA11, ANXA6, ANXA8, ANXA8L1, ANXA9, AP1G1, AP1M2, APOC1, APOC3, APOO, APOOL, APRT, AQP3, AR, ARAF, ARB2A, ARFGAP2, ARFGAP3, ARFGEF2, ARG2, ARGLU1, ARHGAP11A, ARHGAP5, ARHGAP8, ARHGEF1,
ARHGEF12, ARHGEF16, ARHGEF7, ARID5B, ARL14, ARL15, ARMCX5, ARRDC3, ARSK, ARV1, ASB13, ASCC3, ASH1L, ASS1, ATF1, ATF7, ATF7IP, ATOSA, ATP1B3, ATP2C1, ATP5F1C, ATP5F1E, ATP5F1EP2, ATP5IF1, ATP5MK,
ATP5PB, ATP6V1C1, ATP9A, ATPAF1, ATR, ATRX, ATXN2, ATXN3, AUNIP, B3GNT5, B4GALNT4, B9D1, BAG1, BAG2, BAZ1A, BCAR1, BCAS2, BCAT1, BCL6, BCLAF3, BDH1, BGN, BHLHE40, BIRC7, BLMH,
BLTP3A, BMAL1, BMP5, BMP6, BMS1, BORA, BORCS5, BORCS8-MEF2B, BPTF, BRCA1, BRD1, BRD7, BRD9, BRIX1, BROX, BRWD1, BRWD3, BTAF1, BTG2, BUD23, C1QTNF1, C1RL, C4A, C4B, C4B_2,
CA2, CA9, CAAP1, CABIN1, CAMKK1, CAMSAP2, CAMTA1, CAND1, CANT1, CARM1, CARMIL1, CARMIL2, CARNMT1, CARS1, CASK, CASP14, CASP9, CAV2, CBLB, CBR4, CBS, CBX5, CBY1, CCAR1, CCDC117,
CCDC125, CCDC138, CCDC169, CCDC169-SOHLH2, CCDC28B, CCDC34, CCDC43, CCDC51, CCDC61, CCDC71, CCNA1, CCNG2, CCNH, CCNJ, CCNL1, CCR1, CCS, CCSAP, CCSER2, CCT8, CD151, CD276, CD44, CD70, CDA,
CDC42EP1, CDH3, CDK12, CDK16, CDKN1C, CDKN2A, CDKN2AIP, CDKN2B, CDKN2C, CDS1, CEACAM19, CEBPA, CEBPB, CEBPD, CENPH, CENPM, CENPV, CEP131, CEP152, CEP295, CEP44, CEP57, CEP68, CEP70, CEP83,
CFAP263, CFAP298, CFAP97, CFD, CFDP1, CFL2, CHAMP1, CHCHD10, CHCHD4, CHD1, CHD3, CHEK1, CHKA, CHORDC1, CHRD, CHRNA9, CHST11, CIAO2A, CIBAR1, CINP, CITED2, CKB, CKMT1A, CKMT1B, CLASP2,
CLCNKA, CLCNKB, CLDN7, CLDND2, CLMP, CLPX, CLSPN, CLUH, CMC2, CMSS1, CMTM4, CMTM8, CNBD2, CNDP2, CNFN, CNOT2, CNST, COA4, COBL, COL1A1, COL7A1, COL9A3, COMMD2, COMMD8, COMT,
COPRS, COPS3, COQ3, COQ4, COQ8B, CORO1C, COX10, COX5A, COX7B, CPLX1, CPNE7, CPS1, CPSF2, CPSF6, CRACDL, CREB3L3, CREBZF, CREG1, CREG2, CRELD2, CRYBG2, CRYZ, CRYZL1, CS, CSDC2,
CSDE1, CSE1L, CSF1R, CSNK1G3, CSPG4, CSTB, CSTF1, CSTF3, CTH, CTNND1, CTNS, CTR9, CTSD, CTXN1, CUL4A, CUX1, CWC27, CXXC5, CYP51A1, CYSTM1, DACT2, DAP3, DARS2, DBP, DBT,
DCP2, DCUN1D5, DDHD1, DDI2, DDIT4, DDN, DDOST, DDT, DDTL, DDX1, DDX10, DDX17, DDX19B, DDX21, DDX39B, DDX55, DDX59, DDX6, DEAF1, DEFB1, DEK, DELE1, DENND5B, DEPDC5, DEPDC7,
DEPTOR, DERA, DHCR24, DHCR7, DHDDS, DHRS11, DHX33, DHX36, DIDO1, DIMT1, DIO2, DKC1, DLAT, DLD, DLG3, DMAC2L, DMD, DMKN, DMPK, DNAJB11, DNAJC19, DNAJC2, DNAJC21, DNAJC6, DNHD1,
DNMT3B, DNMT3L, DNPH1, DOT1L, DPM3, DPPA2, DPYD, DRC10, DRC4, DROSHA, DSEL, DSP, DSTN, DTL, DTWD2, DTX4, DUSP14, DUSP16, DUSP2, DUSP3, DUSP9, DYNLL1, DYRK1A, DZIP1, E2F3,
E2F6, EARS2, EBP, EBPL, ECE2, ECH1, ECHDC1, EEF1E1, EFNA5, EFR3B, EGFLAM, EGLN3, EHMT1, EIF1, EIF1AX, EIF1AY, EIF2A, EIF2B5, EIF2D, EIF2S2, EIF2S3, EIF2S3B, EIF3B, EIF3D, EIF3K,
EIF3L, EIF4A2, EIF4B, EIF4G2, EIF4G3, EIF5A, EIF5AL1, EIF5B, ELAPOR2, ELF3, ELOVL5, ELOVL6, ELP2, EMG1, EML2, EMSY, ENAH, ENO1, ENO3, EP300, EPB41, EPB41L4A, EPB41L5, EPG5, EPM2AIP1,
EPPK1, EPRS1, EPS15, ERCC4, ERG28, ERGIC3, ERI3, ERO1A, ESD, ESF1, ESPN, ESRP2, ETFB, ETFDH, ETFRF1, ETNK1, ETS2, EVL, EXOC3L4, EXOC5, EXOC6, EXOSC5, EXOSC8, EXPH5, FABP3,
FADS1, FAIM, FAM117B, FAM120A, FAM120C, FAM13A, FAM156A, FAM156B, FAM162A, FAM174A, FAM20B, FAM216A, FAM241A, FAM78A, FAM81A, FAM8A1, FAR1, FASN, FASTKD1, FBL, FBN2, FBXL20, FBXO2, FBXO33, FBXO44,
FBXO6, FCHO1, FCHO2, FDFT1, FDPS, FECH, FEM1B, FERMT2, FGFBP1, FGFR3, FGFR4, FGR, FKBP4, FKBP5, FLYWCH2, FNBP4, FOCAD, FOLR1, FOS, FOXA1, FOXC1, FOXI1, FOXO4, FPGT, FRA10AC1,
FSTL3, FUNDC1, FUT8, FXR1, GABARAP, GAL, GAPDH, GBA2, GCAT, GCFC2, GCSH, GDPD1, GDPD3, GEMIN2, GFM1, GFOD1, GID8, GJA1, GJB5, GJC2, GK5, GLB1, GLMN, GLMP, GLP2R,
GLRX, GMDS, GMEB1, GMPS, GNAL, GNAQ, GNAZ, GNB4, GNL3L, GNPDA1, GNPNAT1, GOLGA4, GOLIM4, GOLPH3L, GON4L, GOPC, GPALPP1, GPATCH2, GPATCH4, GPBP1, GPC2, GPCPD1, GPHN, GPHRA, GPHRB,
GPI, GPKOW, GPR20, GPT, GRAMD1A, GRB7, GREB1L, GRHL1, GRIN2D, GRINA, GRK3, GRTP1, GSE1, GSTM3, GSTT2, GSTT2B, GTF2A1, GTF2A2, GTF2H2, GTF2H2C, GTF2H2C_2, GTF2H3, GTF3C2, GTF3C6, GTPBP2,
GUCA1B, GUF1, GYS1, H2AC12, H3-3A, H3-5, HACD2, HACL1, HAGHL, HAUS2, HBA1, HBA2, HDAC8, HDHD5, HEATR1, HEATR5A, HECTD2, HECTD4, HES2, HES7, HEXB, HEY1, HIKESHI, HIVEP1, HK2,
HLCS, HLTF, HMGCR, HMGCS1, HMGN2, HMGN5, HMOX1, HNRNPA1, HNRNPA1L2, HNRNPA1L3, HNRNPA2B1, HNRNPD, HNRNPDL, HNRNPH2, HNRNPH3, HOGA1, HOMER1, HORMAD1, HOXC4, HOXC5, HOXC9, HPS3, HPS4, HRH1, HRK,
HS2ST1, HS6ST2, HSD11B2, HSD17B10, HSD17B12, HSD17B8, HSDL2, HSP90B1, HSP90B2P, HSPA4, HSPA4L, HSPA9, HSPBP1, HSPH1, HTATSF1, HYAL1, IARS1, IARS2, ICE2, ID3, IDE, IDH1, IDH2, IFI30, IFRD1,
IFT122, IFT43, IFT80, IGF2BP2, IL17RE, IL1RAP, IL21R, ILF3, IMMP2L, IMMT, IMPDH2, INF2, INHBB, INHBE, INPP5J, INPP5K, INSIG1, INTS13, INTS8, IP6K2, IPMK, IPO4, IPO5, IPO7, IQSEC2,
IREB2, IRX3, IRX5, ISL2, ISYNA1, ITGB2, ITGB3BP, JADE2, JADE3, JAK3, JARID2, JKAMP, JMY, KCNK5, KCTD12, KCTD3, KDM1A, KDM1B, KDM5C, KDM6A, KDM6B, KGD4, KIAA0586, KIAA0930, KIAA1143,
KIAA1671, KICS2, KIF13A, KIF1B, KIF21A, KIF2A, KIF3A, KIF5B, KIZ, KLC4, KLF9, KLHL17, KLHL24, KLHL30, KLHL4, KLHL7, KLHL8, KLK6, KMT2E, KMT5C, KNTC1, KRABD3, KRAS, KRT17, KRT81,
KSR1, KTN1, KXD1, KYAT3, KYNU, L2HGDH, L3MBTL1, LAMTOR1, LAMTOR5, LAPTM4B, LARP1, LARP1B, LARP4, LARP7, LBHD1, LCORL, LDB3, LDLR, LENG8, LGMN, LGR4, LIG3, LIG4, LIPE, LLGL2,
LMAN2L, LMO1, LMO7, LMTK3, LNP1, LONP1, LONRF1, LPAR5, LPCAT3, LPIN1, LRBA, LRCH4, LRFN4, LRG1, LRP6, LRP8, LRPPRC, LRRC1, LRRC14, LSM12, LSS, LTB4R, LTBP4, LTV1, LUC7L3,
LUM, LY6D, LY6G5B, LYRM4, LYRM7, LZTFL1, MACF1, MACROD1, MACROH2A1, MAD2L1BP, MAFA, MAGOHB, MAK16, MAMDC4, MAN2C1, MANF, MAP1LC3B, MAP1LC3B2, MAP3K21, MAP3K6, MAP3K7, MAP6D1, MAP7, MAPK1, MAPK12,
MAPK4, MARCKSL1, MARF1, MARK3, MARVELD2, MAT2B, MATR3, MAZ, MB, MBD4, MCAT, MCC, MCCC2, MCF2L, MCRIP2, MDM2, ME1, MED1, MED11, MED31, MEF2B, MEF2C, METAP2, METTL23, METTL26,
METTL4, MFSD12, MGAT1, MGAT3, MGST1, MIA3, MICA, MICB, MID1IP1, MIEF1, MIER1, MINDY1, MIPEP, MISP, MIX23, MKKS, MKNK2, MLH1, MLH3, MMAB, MMP13, MMP17, MMRN2, MMUT, MNMIP1,
MNT, MOB3B, MOSPD2, MPZL2, MPZL3, MRE11, MRGPRF, MRM1, MRM2, MRM3, MROH1, MROH6, MRPL11, MRPL19, MRPL2, MRPL20, MRPL23, MRPL3, MRPL42, MRPL47, MRPS12, MRPS15, MRPS16, MRPS18C, MRPS22,
MRPS25, MRPS28, MRPS35, MRPS9, MRRF, MSH2, MSH5, MSH6, MSL2, MSMO1, MSRB3, MT-ATP6, MT-ATP8, MT-CO1, MT-CO2, MT-ND1, MT-ND2, MT-ND4, MT-ND5, MT-ND6, MTARC1, MTDH, MTERF2, MTERF3, MTFP1,
MTFR1, MTG2, MTHFD1, MTHFD2, MTIF3, MTMR9, MTOR, MTPAP, MTRF1, MTUS1, MTX3, MUC1, MUC13, MUC5B, MVD, MVK, MYBBP1A, MYBPC2, MYCBP2, MYH10, MYLK3, MYO1E, MZF1, MZT1, NAA11,
NAA15, NAB2, NACA, NADK2, NAF1, NAGA, NAP1L1, NARS1, NARS2, NASP, NBDY, NBEAL2, NCBP2, NCBP2AS2, NCBP2L, NCEH1, NCK1, NCOA4, NCOA7, NCOR1, NCOR2, NDC1, NDUFA6, NDUFA7, NDUFA9,
NDUFAF1, NDUFAF2, NDUFAF3, NDUFAF7, NDUFB1, NDUFB11, NDUFB5, NDUFC2, NDUFC2-KCTD14, NDUFS4, NDUFS5, NDUFS7, NDUFV1, NDUFV2, NEIL2, NEK2, NEK8, NEMF, NEU1, NEURL1, NFATC3, NFE2, NFIA, NFRKB, NFS1,
NFYC, NGDN, NGEF, NHERF1, NIPA2, NIPSNAP1, NKAP, NLGN2, NLN, NLRC5, NLRX1, NMD3, NME1, NOL7, NOP2, NOTUM, NPM1, NQO2, NR1H3, NR2F6, NRDC, NSA2, NTHL1, NUCKS1, NUDT12,
NUDT3, NUDT5, NUFIP2, NUMB, NUP210, NVL, OARD1, OBI1, OCIAD1, ODC1, ODF2L, OGDHL, OGT, OLR1, OMA1, OPA1, OPLAH, ORAI3, ORC3, ORMDL2, ORMDL3, OSBP2, OSBPL1A, OSBPL9, OSGIN2,
OSMR, OTUD4, OTUD5, OTUD6B, OVGP1, OXA1L, OXCT1, OXSM, OXSR1, P2RX5, PA2G4, PABPC1L, PACRGL, PACSIN3, PADI1, PAFAH1B1, PAK1IP1, PALMD, PAN3, PANK1, PANK3, PAPOLA, PAPOLG, PARD6B, PARK7,
PARVB, PATJ, PAWR, PAX9, PBRM1, PC, PCBP2, PCCA, PCMT1, PCOLCE2, PCSK1, PCSK9, PDCD4, PDCD5, PDE3B, PDE4D, PDE5A, PDE7A, PDGFRB, PDHA1, PDHB, PDHX, PDSS2, PDZD7, PDZK1,
PDZK1P1, PEBP1, PEMT, PER1, PET117, PEX11A, PEX11G, PEX13, PEX5, PFDN4, PFDN6, PGGHG, PGGT1B, PGM3, PHACTR4, PHB1, PHB2, PHEX, PHF14, PHF23, PHGDH, PHPT1, PHTF1, PHYHIP, PIAS1,
PIAS2, PIBF1, PICALM, PIEZO1, PIGL, PIGP, PIK3C2A, PIK3R4, PILRB, PIM2, PIMREG, PIP5K1A, PITX1, PKP3, PLA2G12A, PLA2G3, PLAAT3, PLCE1, PLD1, PLIN4, PLK1, PLOD2, PLPP3, PLXNB1, PLXNB2,
PMPCB, PNISR, PNKP, PNMT, PNN, PNPLA3, POLD2, POLDIP3, POLE2, POLG2, POLR1F, POLR1H, POLR2G, POLRMT, POP5, PORCN, POU2F1, PPA2, PPAN, PPAN-P2RY11, PPARG, PPAT, PPFIBP2, PPIG, PPIL2,
PPM1H, PPM1L, PPP1CA, PPP1R12A, PPP1R15B, PPP1R2, PPP1R2B, PPP1R2P1, PPP2R3C, PPP2R5A, PPP2R5C, PPP2R5E, PPP3CA, PPP3CB, PPP3CC, PPP4R2, PPP4R3B, PQBP1, PRAF2, PRDM15, PRDX3, PRELID3B, PRKAG2, PRKAR2A, PRKRA,
PRMT1, PRMT3, PRORP, PRPF18, PRPF8, PRPSAP2, PRR14L, PRRC2C, PRRT1, PRSS23, PRSS56, PRTG, PRTN3, PRXL2A, PSAT1, PSIP1, PSMB2, PSME3IP1, PSME4, PSMG1, PSMG4, PTBP1, PTBP2, PTEN, PTER,
PTGR2, PTGS1, PTMS, PTOV1, PTP4A1, PTPA, PTPN11, PTPN13, PTPRK, PTPRR, PUM3, PUS1, PUS7, PUSL1, PYGO1, PYM1, PYROXD1, QPRT, QRICH1, RAB11FIP4, RAB12, RAB17, RAB20, RAB26, RAB30,
RAB3D, RABEP1, RABGGTB, RABL6, RAC1, RAD17, RAD21, RAD50, RAF1, RANBP1, RANBP2, RANBP9, RANGRF, RAP1GDS1, RAPGEF6, RAPGEFL1, RASA2, RASGEF1A, RASSF5, RB1CC1, RBBP4, RBBP6, RBBP7, RBBP8, RBIS,
RBL2, RBM19, RBM25, RBM26, RBM45, RBM47, RBMX, RCC1, RCC2, RCL1, RCN2, RCOR1, RCOR2, RDH11, REEP1, REEP5, REEP6, RFESD, RFXAP, RGS16, RHBDD3, RHEB, RHOBTB3, RHOD, RHOV,
RILP, RIMOC1, RIOK1, RIOX2, RLF, RLIM, RMND5A, RNF125, RNF167, RNF168, RNF185, RNF223, RNPC3, RO60, ROGDI, RPA1, RPAIN, RPAP3, RPF2, RPL11, RPL14, RPL15, RPL17, RPL22, RPL23A,
RPL27A, RPL28, RPL32, RPL35A, RPL6, RPL7, RPL7L1, RPP40, RPRD1A, RPRD2, RPS10, RPS15, RPS24, RPS27L, RPS3, RPS5, RPS6, RPS6KA2, RPS6KA3, RPS9, RPUSD2, RPUSD4, RRAGB, RRP1, RRP15,
RSL1D1, RSL24D1, RSPH4A, RSRC1, RSU1, RTN4IP1, RTN4R, RTN4RL1, RUFY3, RUMY1, RUMY2, RUMY3, RUMY4, RUVBL1, S100A3, S100A4, S100A9, S100PBP, SACK1A, SACK1B, SAFB, SAMD11, SAMD4B, SAMM50, SAP18,
SAYSD1, SBF2, SCAF11, SCARA5, SCARB1, SCCPDH, SCD, SCFD1, SCHIP1, SCO1, SCRIB, SDF2L1, SDHAF3, SDHB, SDR39U1, SELENBP1, SELENOO, SELPLG, SEMA3B, SENP5, SENP6, SEPTIN6, SERBP1, SERF1A, SERF1B,
SERP1, SERPINB3, SERPINB4, SERPINB6, SERPINF1, SERPINF2, SESN1, SET, SETD5, SETD6, SETD7, SETSIP, SGO1, SGPP1, SGSM2, SH3D19, SHLD2, SHOC1, SHPK, SIAH2, SIK1, SIRT3, SKIC2, SKP2, SLC11A2,
SLC12A3, SLC12A5, SLC16A10, SLC16A5, SLC19A2, SLC22A4, SLC23A1, SLC25A1, SLC25A17, SLC25A23, SLC25A29, SLC25A32, SLC25A33, SLC25A36, SLC25A4, SLC26A6, SLC27A5, SLC33A1, SLC33A2, SLC38A1, SLC39A10, SLC39A6, SLC3A2, SLC41A3, SLC43A2,
SLC46A1, SLC4A11, SLC4A7, SLC6A15, SLC6A9, SLC7A5, SLCO1B1, SLCO1B3, SLCO1B7, SLCO2A1, SLFN11, SLFN13, SLIRP, SLPI, SMAD4, SMARCB1, SMARCC1, SMC1A, SMCHD1, SMIM1, SMIM10L1, SMIM15, SMIM20, SMIM30, SMN1,
SMN2, SNAI1, SNCG, SNRNP48, SNRPA, SNRPC, SNRPD3, SNTB2, SNW1, SNX2, SOHLH2, SOS1, SOS2, SOX18, SOX2, SP1, SPAG7, SPARC, SPATA24, SPECC1, SPG21, SPINK4, SPINT1, SPOP, SPPL2B,
SPRYD3, SPTBN2, SPTSSA, SQLE, SREBF1, SREBF2, SREK1, SREK1IP1, SRP19, SRSF11, SRSF9, SS18L1, SSB, SSBP1, SSBP3, SSH2, SSH3, SSR1, SSR3, ST13, ST13P4, ST13P5, ST14, ST6GAL1, ST6GALNAC1,
STARD4, STAT5B, STEAP4, STIL, STIMATE, STK32C, STOM, STON2, STRAP, STRBP, STT3B, STXBP1, STXBP3, SUB1, SUCLA2, SUGT1, SULT4A1, SUPT3H, SUPV3L1, SUSD2, SUZ12, SYNGR1, SYNRG, SYT12, SYT15,
SYT15B, TAB1, TAB3, TACC2, TAF15, TAF1D, TAF2, TAF5L, TAMM41, TANGO6, TAOK3, TAP2, TARDBP, TARS3, TASOR, TATDN1, TBC1D25, TBC1D31, TBC1D4, TBK1, TBPL1, TCAIM, TCERG1, TCFL5, TCIM,
TDG, TDRD3, TEAD2, TENM3, TENT5A, TENT5B, TENT5C, TERF1, TEX30, TEX36, TFAM, TFAP2A, TFB2M, TFCP2, TFIP11, TGFBR3, TGIF1, TGIF2, TGM1, THEM4, THNSL1, THOC1, THOC2, THOC7, THUMPD1,
TIA1, TIGD2, TIMM17A, TIMM21, TIMM44, TIMM9, TINCR, TJAP1, TJP3, TLCD1, TLCD2, TMA16, TMED10, TMED8, TMEM107, TMEM135, TMEM154, TMEM160, TMEM161A, TMEM161B, TMEM167A, TMEM185A, TMEM190, TMEM209, TMEM216,
TMEM222, TMEM230, TMEM256, TMEM41B, TMEM52, TMEM52B, TMEM53, TMEM69, TMEM81, TMPRSS3, TNF, TNFRSF18, TNFSF10, TNFSF9, TNIK, TNIP1, TNNC1, TNRC6B, TNS4, TOB1, TOLLIP, TOMM20, TOMM22, TOMM34, TOMM5,
TOP2B, TOPBP1, TPD52L1, TPD52L2, TPI1, TPM2, TPMT, TPP2, TRAF4, TRAPPC11, TRERF1, TREX2, TRIB1, TRIB3, TRIM24, TRIM28, TRIM29, TRIM32, TRIM54, TRIM59, TRMT10C, TRMT11, TRMT13, TRPV2, TSC22D3,
TSEN2, TSFM, TSHZ2, TSLIG3B, TSPAN13, TSPYL2, TSR1, TSSC4, TTC14, TTC3, TTC39C, TTF2, TTLL12, TTYH2, TUBB4A, TUBGCP3, TUT4, TXLNG, TXNDC17, TXNL4A, TYW1, TYW1B, U2SURP, UBA1, UBAC2,
UBE2B, UBE2E1, UBE2E2, UBE2G1, UBE2I, UBE2K, UBE2O, UBE2V2, UBE4B, UBL3, UBP1, UBQLN2, UBR5, UBTD2, UBXN1, UBXN7, UCHL3, UCHL5, UCKL1, UGT1A6, UHRF1, UIMC1, ULK1, ULK4, UNC5B,
UNKL, UPF3A, UPF3B, UPK3B, UQCR10, UQCRB, UQCRC2, USH1C, USO1, USP13, USP15, USP2, USP21, USP24, USP25, USP28, USP3, USP4, USP48, USP9X, USPL1, UST, UTP20, UXT, VAMP2,
VAPA, VARS1, VAV2, VAV3, VEGFA, VGLL4, VIRMA, VLDLR, VPS36, VRK2, VTN, VWA7, VWA8, WARS2, WBP4, WDR27, WDR4, WDR6, WDR89, WDR90, WNT11, WNT6, WRAP73, WRN, WWP1,
XBP1, XPNPEP3, XPOT, XPR1, XRCC6, XTBD1, YARS1, YBEY, YBX1, YEATS4, YES1, YTHDC2, YTHDF2, YY1AP1, ZBED3, ZBED4, ZBED5, ZBTB10, ZBTB35, ZC3H7A, ZC3HC1, ZCCHC10, ZCCHC7, ZCRB1, ZDHHC17,
ZFAND1, ZFAND5, ZFAND6, ZFC3H1, ZHX1, ZIC5, ZNF18, ZNF23, ZNF24, ZNF248, ZNF266, ZNF286A, ZNF286B, ZNF326, ZNF561, ZNF562, ZNF580, ZNF670, ZNF76, ZNF770, ZNG1A, ZNG1B, ZNG1C, ZNG1E, ZNG1F,
ZRANB2, ZSCAN2, ZSCAN25, ZSWIM9
